# Extrinsic component of membrane

Organism: Homo sapiens
Source: Enrichr library Jensen COMPARTMENTS
Set type: proteins located in a subcellular compartment
Resource: http://compartments.jensenlab.org/

Genes (250):
CTNNB1, GNA15, ESYT3, GNGT1, PIK3C2A, MMP27, NBEAL1, CARMIL2, PIK3R5, ERRFI1, GNAI1, EPB41L4B, ABL1, EPB41L1, CDH1, RGS8, CNTFR, GML, SYTL3, ATG14, TGM3, PRSS22, FER, RPH3A, ZFYVE1,
ATG2A, GNA12, GNB1, YES1, GNG13, SRC, NSMAF, MPPH, ANXA1, AZU1, SNX32, S100A6, NMT2, FCN1, RHOA, GNG2, KCNIP1, WIPI1, ST14, GNAT3, WDFY3, MFGE8, EPB41L3, NDUFAF5, FRMD3,
NMT1, ESYT2, GFRA1, SNX18, GNG5, TIAM1, NRBF2, GNAI3, GNG4, ITK, RDX, EPB41L4A, JAK3, PIK3CA, EHD2, KCNAB2, BLK, VPS13D, VPS13A, SNX7, CYTH3, PIK3R1, GNG7, GNAS, ZAP70,
SNX3, DUSP21, RGS7, IQGAP1, SRMS, PIK3CB, KRAS, SYK, ULK1, PCSK9, SOX10, GNAT2, PACSIN2, FARP1, FES, NUCB1, SYTL4, GNG12, PLG, GNAI2, PIK3R4, MYZAP, VAC14, STOML2, CYTH1,
SNX8, TNK2, HCK, RGS11, COQ5, TAMM41, SNX4, JAK2, MATK, MGLL, NBEAL2, FOLR3, TF, BECN1, PLAUR, ZC3H12A, MSN, WDR45B, NUMB, PTK2, RGS6, LCK, GNG3, EPB41L2, STK39,
GFRA2, ALOX15, SNX5, MUC16, DMBT1, RNF40, CRIPTO, NECTIN1, PIK3R3, MCF2L, GNG11, VMA22, FRMD5, ATG2B, BMX, PML, LYN, GOLGA3, ASPSCR1, PRNP, TYK2, PIK3CG, EPN3, GNA14, NF2,
BLOC1S6, APC, DTNA, ALOX15B, CSK, SNX2, SNX11, EEA1, WIPI2, SNX16, SCUBE1, EPB41L5, CDK16, MITD1, SERPINE2, PIK3CD, EZR, APC2, CYLD, BTK, FGR, SNX12, RAC1, PAM16, GNG10,
STYK1, PIK3R2, SNX10, PTK6, JAK1, ABL2, TEC, UMOD, GNGT2, GFRA3, RAB7A, PTK2B, TPR, SNX33, ATP2A2, NCF1, RACGAP1, HID1, BCL2L11, GNAO1, JAKMIP1, EPB41, TOR1A, SNX30, JUP,
MTOR, S100A10, WDFY4, USP8, SYT6, CNR2, FERMT2, FRK, PIK3C3, CDH2, FMR1, PIK3C2B, RS1, RGS9, CTNNA1, SYTL2, MICALL1, VPS13C, CUBN, MYLIP, MTMR3, TNK1, PIK3C2G, RGS1, BST1,
GNA13, DLG4, WDR45, OSR1, CAV2, TXK, DNAJA3, COQ7, GNAZ, KCNAB1, SYTL1, PRSS8, RTBDN, AAK1, FYN, SNX9, SARM1, NLRP10, SNX1, MAL, ANXA2, SNX6, GNG8, OPA1, FARP2
